Structure: diencephalon lateral wall mantle layer (part 1 of 2)
Species: Mus musculus
Database: Alliance of Genome Resources curated wild-type expression
Identifier: EMAPA:16906
Parent terms: is a diencephalon mantle layer; part of diencephalon lateral wall
Aspect: anatomical structure

Genes expressed here (722):
- Dnah2 (dynein, axonemal, heavy chain 2): (TS23, RNA in situ) PMID:21267068
- Ajap1: (TS23, RNA in situ) PMID:21267068
- Slc22a8: (TS23, RNA in situ) PMID:21267068
- Olig1: (TS23, RNA in situ) PMID:21267068
- Vat1l: (TS23, RNA in situ) PMID:21267068
- Fabp7: (TS23, RNA in situ) PMID:21267068
- Nptx1: (TS23, RNA in situ) PMID:21267068
- Igfbp5: (TS19, RNA in situ) PMID:20436479
- Igsf1: (TS19, RNA in situ) PMID:20436479
- Clip2: (TS23, RNA in situ) PMID:21267068
- Inpp4b (inositol polyphosphate-4-phosphatase, type II): (TS23, RNA in situ) PMID:21267068
- Nol3: (TS19, RNA in situ) PMID:20436479
- Rgma: (TS23, RNA in situ) PMID:21267068
- Gabra2: (TS23, RNA in situ) PMID:21267068
- Ptprr: (TS23, RNA in situ) PMID:21267068
- Klhl14: (TS23, RNA in situ) PMID:21267068
- Rit2: (TS23, RNA in situ) PMID:21267068
- Robo3: (TS19, RNA in situ) PMID:20436479; (TS23, RNA in situ) PMID:21267068
- Snap91: (TS23, RNA in situ) PMID:21267068
- Tbx2: (TS19, RNA in situ) PMID:20436479
- Aatf: (TS23, RNA in situ) PMID:21267068
- Cacna2d1: (TS23, RNA in situ) PMID:21267068
- Ephb1: (TS23, RNA in situ) PMID:21267068
- Lrrn3: (TS23, RNA in situ) PMID:21267068
- Dpf1: (TS23, RNA in situ) PMID:21267068
- Ica1 (islet cell autoantigen 1): (TS23, RNA in situ) PMID:21267068
- Cartpt: (TS23, RNA in situ) PMID:21267068
- Bicd1 (BICD cargo adaptor 1): (TS23, RNA in situ) PMID:21267068
- Gpr26: (TS23, RNA in situ) PMID:21267068
- Mir574: (TS23, RNA in situ) PMID:21267068
- Shh: (TS23, RNA in situ) PMID:21267068
- Vwa5b2: (TS23, RNA in situ) PMID:21267068
- Crim1: (TS23, RNA in situ) PMID:21267068
- Rasgef1b: (TS23, RNA in situ) PMID:21267068
- Nkx6-1: (TS19, RNA in situ) PMID:20436479; (TS23, RNA in situ) PMID:21267068
- Gpc5: (TS23, RNA in situ) PMID:21267068
- Ntm: (TS23, RNA in situ) PMID:21267068
- Ca8: (TS23, RNA in situ) PMID:21267068
- Srgn: (TS23, RNA in situ) PMID:21267068
- Gas7: (TS23, RNA in situ) PMID:21267068
- Ptchd4: (TS23, RNA in situ) PMID:21267068
- Meis1: (TS23, RNA in situ) PMID:21267068
- Cntfr: (TS19, RNA in situ) PMID:20436479
- Crabp2: (TS23, RNA in situ) PMID:21267068
- Pak3: (TS19, RNA in situ) PMID:20436479
- Opcml: (TS23, RNA in situ) PMID:21267068
- Foxd2: (TS23, RNA in situ) PMID:21267068
- Pgr15l: (TS23, RNA in situ) PMID:21267068
- Irx3: (TS23, RNA in situ) PMID:21267068
- Arrb1: (TS23, RNA in situ) PMID:21267068
- Phlda1: (TS23, RNA in situ) PMID:21267068
- Islr2: (TS19, RNA in situ) PMID:20436479
- Mir206 (microRNA 206): (TS23, RNA in situ) PMID:21267068
- Bsnd: (TS23, RNA in situ) PMID:21267068
- Syn2: (TS23, RNA in situ) PMID:21267068
- Lhx2: (TS19, RNA in situ) PMID:20436479
- Slc3a2: (TS23, RNA in situ) PMID:21267068
- Chrnb3 (cholinergic receptor, nicotinic, beta polypeptide 3): (TS23, RNA in situ) PMID:21267068
- Foxg1: (TS19, RNA in situ) PMID:20436479
- Lcor: (TS19, RNA in situ) PMID:20436479
- Per1: (TS19, RNA in situ) PMID:20436479
- Gsx2: (TS19, RNA in situ) PMID:20436479
- Fst: (TS19, RNA in situ) PMID:20436479
- Nap1l1: (TS19, RNA in situ) PMID:20436479
- Lrrtm3 (leucine rich repeat transmembrane neuronal 3): (TS23, RNA in situ) PMID:21267068
- Tspan7: (TS23, RNA in situ) PMID:21267068
- Six3: (TS23, RNA in situ) PMID:21267068
- Parm1: (TS23, RNA in situ) PMID:21267068; (TS19, RNA in situ) PMID:20436479
- Rprm: (TS23, RNA in situ) PMID:21267068
- Itga6: (TS23, RNA in situ) PMID:21267068
- Sipa1l2: (TS23, RNA in situ) PMID:21267068
- Sox2: (TS23, RNA in situ) PMID:21267068
- Tcf7l2: (TS23, RNA in situ) PMID:21267068
- Pax6: (TS23, RNA in situ) PMID:21267068
- Bbx: (TS23, RNA in situ) PMID:21267068
- Ripor2: (TS23, RNA in situ) PMID:21267068
- Prr9: (TS23, RNA in situ) PMID:21267068
- Trank1: (TS23, RNA in situ) PMID:21267068
- Vim: (TS19, RNA in situ) PMID:20436479
- Mir654: (TS23, RNA in situ) PMID:21267068
- Tbca: (TS23, RNA in situ) PMID:21267068
- Dner: (TS23, RNA in situ) PMID:21267068
- Nrsn1: (TS23, RNA in situ) PMID:21267068
- Mir669a-6 (microRNA 669a-6): (TS23, RNA in situ) PMID:21267068
- Brinp1: (TS23, RNA in situ) PMID:21267068
- Zfp36l1: (TS23, RNA in situ) PMID:21267068
- Cdh13: (TS23, RNA in situ) PMID:21267068
- Magel2: (TS19, RNA in situ) PMID:20436479
- Eps8 (EGFR pathway substrate 8): (TS23, RNA in situ) PMID:21267068
- Mageb16: (TS23, RNA in situ) PMID:21267068
- Tenm2: (TS19, RNA in situ) PMID:20436479
- Ttc41: (TS23, RNA in situ) PMID:21267068
- Coil: (TS23, RNA in situ) PMID:21267068
- Eno2: (TS23, RNA in situ) PMID:21267068
- Il1rapl1: (TS23, RNA in situ) PMID:21267068
- Pitx2: (TS23, RNA in situ) PMID:21267068; (TS17, immunohistochemistry) PMID:12453462; 3 more
- Ina: (TS23, RNA in situ) PMID:21267068
- Mir672: (TS23, RNA in situ) PMID:21267068
- Pax7: (TS23, RNA in situ) PMID:21267068
- Zcchc12: (TS23, RNA in situ) PMID:21267068
- Hepacam2: (TS23, RNA in situ) PMID:21267068
- Dock7: (TS23, RNA in situ) PMID:21267068
- Ptpru (protein tyrosine phosphatase receptor type U): (TS19, RNA in situ) PMID:20436479
- Elmod1: (TS23, RNA in situ) PMID:21267068
- Sall1: (TS23, RNA in situ) PMID:21267068
- Mir297-1: (TS23, RNA in situ) PMID:21267068
- Sox8: (TS23, RNA in situ) PMID:21267068
- Prune2: (TS23, RNA in situ) PMID:21267068
- Grm5: (TS23, RNA in situ) PMID:21267068
- Sox11: (TS19, RNA in situ) PMID:20436479
- Dlx6os1: (TS19, RNA in situ) PMID:20436479
- Efnb3: (TS23, RNA in situ) PMID:21267068
- Carmil3: (TS23, RNA in situ) PMID:21267068
- Gjd2: (TS23, RNA in situ) PMID:21267068
- Tfap2b: (TS23, RNA in situ) PMID:21267068
- Itch: (TS23, RNA in situ) PMID:21267068
- Nrn1: (TS23, RNA in situ) PMID:21267068
- Mir669a-7: (TS23, RNA in situ) PMID:21267068
- Atxn7: (TS23, RNA in situ) PMID:21267068
- Slc30a3: (TS23, RNA in situ) PMID:21267068
- Stmn3: (TS23, RNA in situ) PMID:21267068
- Zim1: (TS23, RNA in situ) PMID:21267068
- Acvr1 (activin A receptor, type 1): (TS19, RNA in situ) PMID:20436479
- Lrrtm4: (TS23, RNA in situ) PMID:21267068
- Ube2a: (TS23, RNA in situ) PMID:21267068
- Zfta: (TS19, RNA in situ) PMID:20436479
- Sema5a: (TS19, RNA in situ) PMID:20436479
- Tfap2d: (TS23, RNA in situ) PMID:21267068
- Exo1: (TS23, RNA in situ) PMID:21267068
- Igsf21: (TS23, RNA in situ) PMID:21267068
- Plcl1: (TS23, RNA in situ) PMID:21267068
- Mmp17: (TS23, RNA in situ) PMID:21267068
- Psd4 (pleckstrin and Sec7 domain containing 4): (TS23, RNA in situ) PMID:21267068
- Slitrk1: (TS23, RNA in situ) PMID:21267068
- Mn1: (TS23, RNA in situ) PMID:21267068
- Slc4a3 (solute carrier family 4 (anion exchanger), member 3): (TS23, RNA in situ) PMID:21267068
- Irx2: (TS23, RNA in situ) PMID:21267068
- Prkcq: (TS23, RNA in situ) PMID:21267068
- Pknox2: (TS23, RNA in situ) PMID:21267068
- Grin3a: (TS23, RNA in situ) PMID:21267068
- Rdh11: (TS19, RNA in situ) PMID:20436479
- Aldh1l1: (TS23, RNA in situ) PMID:21267068
- Dlx5: (TS18, immunohistochemistry) PMID:10516593; (TS19, RNA in situ) PMID:20436479; 1 more
- Emx2: (TS19, RNA in situ) PMID:20436479; (TS23, RNA in situ) PMID:21267068
- Dcc: (TS23, RNA in situ) PMID:21267068
- Sez6: (TS19, RNA in situ) PMID:20436479
- Pdzrn4: (TS23, RNA in situ) PMID:21267068
- Hmgcs2 (3-hydroxy-3-methylglutaryl-Coenzyme A synthase 2): (TS23, RNA in situ) PMID:21267068
- Irx5: (TS19, RNA in situ) PMID:20436479
- Nrxn3: (TS23, RNA in situ) PMID:21267068
- Uncx (UNC homeobox): (TS23, RNA in situ) PMID:21267068
- Spats2l: (TS23, RNA in situ) PMID:21267068
- Klhdc8a: (TS23, RNA in situ) PMID:21267068
- Ache: (TS23, RNA in situ) PMID:21267068
- Tmcc3 (transmembrane and coiled coil domains 3): (TS19, RNA in situ) PMID:20436479
- Itga4: (TS23, RNA in situ) PMID:21267068
- Mir669a-11 (microRNA 669a-11): (TS23, RNA in situ) PMID:21267068
- Tnr: (TS23, RNA in situ) PMID:21267068
- Ntrk1 (neurotrophic tyrosine kinase, receptor, type 1): (TS19, RNA in situ) PMID:20436479
- Kcng3: (TS23, RNA in situ) PMID:21267068
- Gba2: (TS23, RNA in situ) PMID:21267068
- Thsd4: (TS19, RNA in situ) PMID:20436479
- Dgkb: (TS23, RNA in situ) PMID:21267068
- Klhl1: (TS23, RNA in situ) PMID:21267068
- Synpr: (TS23, RNA in situ) PMID:21267068
- Plppr2: (TS23, RNA in situ) PMID:21267068
- Psmd1: (TS23, RNA in situ) PMID:21267068
- Sema6d: (TS23, RNA in situ) PMID:21267068; (TS19, RNA in situ) PMID:20436479
- Prkar1b: (TS23, RNA in situ) PMID:21267068
- Pcp4: (TS23, RNA in situ) PMID:21267068
- Sorbs2: (TS23, RNA in situ) PMID:21267068
- Sfrp2: (TS19, RNA in situ) PMID:20436479
- Pou6f2: (TS23, RNA in situ) PMID:21267068
- Sncg: (TS23, RNA in situ) PMID:21267068
- Spry2: (TS19, RNA in situ) PMID:20436479
- Nrip2: (TS19, RNA in situ) PMID:20436479
- Adcyap1r1: (TS22, RNA in situ) PMID:9689127
- Brap: (TS23, RNA in situ) PMID:21267068
- Begain (brain-enriched guanylate kinase-associated): (TS23, RNA in situ) PMID:21267068
- Csmd3: (TS23, RNA in situ) PMID:21267068
- Apba1: (TS23, RNA in situ) PMID:21267068
- Zmat4: (TS23, RNA in situ) PMID:21267068
- Aadacl4fm1: (TS23, RNA in situ) PMID:21267068
- Prdm12 (PR domain containing 12): (TS23, RNA in situ) PMID:21267068
- Diras1: (TS23, RNA in situ) PMID:21267068
- Pax3: (TS23, RNA in situ) PMID:21267068
- Dio3: (TS23, RNA in situ) PMID:21267068
- Cachd1: (TS23, RNA in situ) PMID:21267068
- Bhlhe23: (TS23, RNA in situ) PMID:21267068
- Atp1b1: (TS23, RNA in situ) PMID:21267068
- Irs4: (TS19, RNA in situ) PMID:20436479
- Ncan: (TS19, RNA in situ) PMID:20436479
- Dcps: (TS23, RNA in situ) PMID:21267068
- Nrip1: (TS23, RNA in situ) PMID:21267068
- Wnt9a: (TS19, RNA in situ) PMID:20436479
- Tmem145: (TS23, RNA in situ) PMID:21267068
- Kcnd2: (TS23, RNA in situ) PMID:21267068
- Igf2: (TS19, RNA in situ) PMID:20436479
- Acvr2a (activin receptor IIA): (TS20, RNA in situ) PMID:7821227
- Ptchd1: (TS23, RNA in situ) PMID:21267068
- Kndc1: (TS23, RNA in situ) PMID:21267068
- Unc5d: (TS23, RNA in situ) PMID:21267068
- Spata13: (TS19, RNA in situ) PMID:20436479
- Cpne4: (TS23, RNA in situ) PMID:21267068
- Washc5: (TS23, RNA in situ) PMID:21267068
- Ypel4: (TS19, RNA in situ) PMID:20436479
- Rnpc3: (TS23, RNA in situ) PMID:21267068
- Cdan1: (TS23, RNA in situ) PMID:21267068
- Syt13: (TS23, RNA in situ) PMID:21267068
- Mir669a-2 (microRNA 669a-2): (TS23, RNA in situ) PMID:21267068
- Kcnt1: (TS23, RNA in situ) PMID:21267068
- Ntrk3: (TS19, RNA in situ) PMID:20436479
- Arx: (TS19, RNA in situ) PMID:15682394; (TS19, RNA in situ) PMID:20436479; 1 more
- Kif1a: (TS23, RNA in situ) PMID:21267068
- Trmt10c: (TS23, RNA in situ) PMID:21267068
- Cdh8: (TS23, RNA in situ) PMID:21267068
- Unc5c: (TS23, RNA in situ) PMID:21267068
- Ednrb: (TS23, RNA in situ) PMID:21267068
- B3gat1: (TS23, RNA in situ) PMID:21267068
- Klhl5: (TS23, RNA in situ) PMID:21267068
- Ca11: (TS23, RNA in situ) PMID:21267068
- Egfr: (TS23, RNA in situ) PMID:21267068
- Gzmn: (TS23, RNA in situ) PMID:21267068
- Ebf3: (TS19, RNA in situ) PMID:20436479; (TS23, RNA in situ) PMID:21267068
- Wnt3a: (TS19, RNA in situ) PMID:20436479
- Adcyap1: (TS19, RNA in situ) PMID:20436479; (TS23, RNA in situ) PMID:21267068
- Cgref1: (TS23, RNA in situ) PMID:21267068
- Nkx2-2: (TS19, RNA in situ) PMID:20436479; (TS18, RNA in situ) PMID:9347917; 1 more
- Bub3: (TS23, RNA in situ) PMID:21267068
- Spc25: (TS19, RNA in situ) PMID:20436479
- Asb4: (TS23, RNA in situ) PMID:21267068
- Sorl1: (TS23, RNA in situ) PMID:21267068
- Pbx1: (TS19, RNA in situ) PMID:20436479
- Rnf152: (TS19, RNA in situ) PMID:20436479
- Cacna2d3: (TS23, RNA in situ) PMID:21267068
- Fat3: (TS23, RNA in situ) PMID:21267068
- Iqsec3: (TS23, RNA in situ) PMID:21267068
- Hsd11b2: (TS23, RNA in situ) PMID:21267068
- Dach2: (TS23, RNA in situ) PMID:21267068
- Kcns2: (TS23, RNA in situ) PMID:21267068
- Pam: (TS23, RNA in situ) PMID:21267068
- Gckr: (TS23, RNA in situ) PMID:21267068
- Grid1: (TS23, RNA in situ) PMID:21267068
- Sipa1l1: (TS19, RNA in situ) PMID:20436479
- Npnt: (TS23, RNA in situ) PMID:21267068
- Qki: (TS23, RNA in situ) PMID:21267068
- Phf24: (TS23, RNA in situ) PMID:21267068
- Dkk3: (TS19, RNA in situ) PMID:20436479
- Galntl6: (TS23, RNA in situ) PMID:21267068
- Slc6a11: (TS23, RNA in situ) PMID:21267068
- Kcnk1: (TS23, RNA in situ) PMID:21267068
- Adgrv1 (adhesion G protein-coupled receptor V1): (TS19, RNA in situ) PMID:20436479
- Epb41l4a (erythrocyte membrane protein band 4.1 like 4a): (TS23, RNA in situ) PMID:21267068
- Runx1t1: (TS23, RNA in situ) PMID:21267068
- Chrm2: (TS23, RNA in situ) PMID:21267068
- Ccnd2: (TS19, RNA in situ) PMID:20436479
- Gria1: (TS23, RNA in situ) PMID:21267068
- Slc6a15: (TS23, RNA in situ) PMID:21267068
- Foxk1 (forkhead box K1): (TS23, RNA in situ) PMID:21267068
- Mir9-2hg: (TS19, RNA in situ) PMID:20436479
- Mir210 (microRNA 210): (TS23, RNA in situ) PMID:21267068
- Dlx2 (distal-less homeobox 2): (TS18, RNA in situ) PMID:10516593; (TS18, immunohistochemistry) PMID:10516593; 1 more
- Fam184b: (TS23, RNA in situ) PMID:21267068
- Mir678: (TS23, RNA in situ) PMID:21267068
- Mast4: (TS23, RNA in situ) PMID:21267068
- Ctxn1: (TS23, RNA in situ) PMID:21267068
- Plb1: (TS23, RNA in situ) PMID:21267068
- Bmp4: (TS19, RNA in situ) PMID:20436479
- Dpp6: (TS23, RNA in situ) PMID:21267068
- Rreb1: (TS23, RNA in situ) PMID:21267068
- Igdcc3: (TS19, RNA in situ) PMID:20436479
- St6galnac5: (TS23, RNA in situ) PMID:21267068
- Slc10a4: (TS23, RNA in situ) PMID:21267068
- Map3k1: (TS23, RNA in situ) PMID:21267068
- Sim1: (TS19, RNA in situ) PMID:20436479
- Rora: (TS19, RNA in situ) PMID:20436479
- Nap1l5: (TS19, RNA in situ) PMID:20436479
- Bmper: (TS19, RNA in situ) PMID:20436479
- Cfh: (TS23, RNA in situ) PMID:21267068
- Tal1 (T cell acute lymphocytic leukemia 1): (TS23, RNA in situ) PMID:21267068
- C130021I20Rik: (TS23, RNA in situ) PMID:21267068
- Rgs4: (TS23, RNA in situ) PMID:21267068
- Sorcs3: (TS23, RNA in situ) PMID:21267068
- Kcnj14: (TS23, RNA in situ) PMID:21267068
- Kcnc4: (TS23, RNA in situ) PMID:21267068
- Slc38a1: (TS23, RNA in situ) PMID:21267068
- Hs3st4: (TS23, RNA in situ) PMID:21267068
- Rspo2: (TS23, RNA in situ) PMID:21267068
- Ntng2: (TS19, RNA in situ) PMID:20436479; (TS23, RNA in situ) PMID:21267068
- Fgf15: (TS19, RNA in situ) PMID:20436479
- Tsr3: (TS19, RNA in situ) PMID:20436479
- Ikzf1: (TS23, RNA in situ) PMID:21267068
- Vax1: (TS19, RNA in situ) PMID:20436479
- Cbln2: (TS23, RNA in situ) PMID:21267068
- Calb1 (calbindin 1): (TS23, RNA in situ) PMID:21267068
- Nexmif: (TS19, RNA in situ) PMID:19524067; (TS19, RNA in situ) PMID:20436479
- Epha5: (TS19, RNA in situ) PMID:20436479
- Asic2: (TS23, RNA in situ) PMID:21267068
- Pcdh10: (TS23, RNA in situ) PMID:21267068
- Abat: (TS23, RNA in situ) PMID:21267068
- Il1rap (interleukin 1 receptor accessory protein): (TS19, RNA in situ) PMID:20436479
- Gad2: (TS23, RNA in situ) PMID:21267068; (TS19, RNA in situ) PMID:20436479
- Clcn1 (chloride channel, voltage-sensitive 1): (TS23, RNA in situ) PMID:21267068
- Pmfbp1: (TS23, RNA in situ) PMID:21267068
- Abtb3: (TS23, RNA in situ) PMID:21267068
- Myo10: (TS23, RNA in situ) PMID:21267068
- Serpine2 (serine (or cysteine) peptidase inhibitor, clade E, member 2): (TS23, RNA in situ) PMID:21267068
- Tgfbr1: (TS19, RNA in situ) PMID:20436479
- Agap1: (TS23, RNA in situ) PMID:21267068
- Btbd3: (TS23, RNA in situ) PMID:21267068
- C1ql3: (TS23, RNA in situ) PMID:21267068
- Bhlhb9: (TS19, RNA in situ) PMID:20436479
- Rps6kl1: (TS23, RNA in situ) PMID:21267068
- Slc24a3: (TS23, RNA in situ) PMID:21267068
- Npas3: (TS23, RNA in situ) PMID:21267068
- Dcx: (TS19, RNA in situ) PMID:20436479
- Sema3f: (TS23, RNA in situ) PMID:21267068
- Neurod1: (TS23, RNA in situ) PMID:21267068
- Epha3: (TS19, RNA in situ) PMID:20436479; (TS23, RNA in situ) PMID:21267068
- Glra3: (TS23, RNA in situ) PMID:21267068
- Lhx5: (TS19, RNA in situ) PMID:20436479
- Scg2: (TS23, RNA in situ) PMID:21267068
- Th: (TS23, RNA in situ) PMID:21267068
- Stxbp5l (syntaxin binding protein 5-like): (TS23, RNA in situ) PMID:21267068
- Efnb1: (TS19, RNA in situ) PMID:20436479
- Ncoa1: (TS19, RNA in situ) PMID:20436479
- C230086J09Rik: (TS23, RNA in situ) PMID:21267068
- Cacna2d2: (TS23, RNA in situ) PMID:21267068
- Mir669a-9: (TS23, RNA in situ) PMID:21267068
- Dbx1: (TS19, RNA in situ) PMID:20436479
- Mir669a-8: (TS23, RNA in situ) PMID:21267068
- Slc17a6: (TS19, RNA in situ) PMID:20436479; (TS23, RNA in situ) PMID:21267068
- Homer2: (TS23, RNA in situ) PMID:21267068
- Hip1r: (TS23, RNA in situ) PMID:21267068
- Mcc: (TS23, RNA in situ) PMID:21267068
- D130060J02Rik: (TS23, RNA in situ) PMID:21267068
- Nos1: (TS19, RNA in situ) PMID:20436479; (TS23, RNA in situ) PMID:21267068
- Kirrel1: (TS23, RNA in situ) PMID:21267068
- Bcor: (TS19, RNA in situ) PMID:20436479
- Dusp26: (TS23, RNA in situ) PMID:21267068
- Ints5: (TS19, RNA in situ) PMID:20436479
- Ranbp2: (TS23, RNA in situ) PMID:21267068
- Rbfox1: (TS23, RNA in situ) PMID:21267068
- Wnt7a: (TS19, RNA in situ) PMID:20436479
- Fzd3: (TS19, RNA in situ) PMID:20436479
- Trp53inp1: (TS19, RNA in situ) PMID:20436479
- Thrsp: (TS19, RNA in situ) PMID:20436479
- Rasgrf1: (TS19, RNA in situ) PMID:20436479
- Nova2: (TS23, RNA in situ) PMID:21267068
- Lin7a: (TS23, RNA in situ) PMID:21267068
- Gpr50: (TS23, RNA in situ) PMID:21267068; (TS19, RNA in situ) PMID:20436479
- Neo1: (TS23, RNA in situ) PMID:21267068
- Mir665: (TS23, RNA in situ) PMID:21267068
- Ypel2: (TS19, RNA in situ) PMID:20436479
- Chd5: (TS23, RNA in situ) PMID:21267068
- Lpin1: (TS23, RNA in situ) PMID:21267068
- Dlgap4: (TS23, RNA in situ) PMID:21267068
- Robo1: (TS23, RNA in situ) PMID:21267068; (TS19, RNA in situ) PMID:20436479
- Arfgef3: (TS23, RNA in situ) PMID:21267068
- Plxdc2: (TS23, RNA in situ) PMID:21267068
